Organism: Homo sapiens
Source: ChEA3 tissue library, adipose
Content: genes co-expressed with the factor in samples of this tissue

Co-expressed genes (300):
ZNF649, ZNF468, MFAP3, NSUN3, METTL15, PALB2, DHX29, TMF1, KLHL42, PPP4R2, CEBPZ, CDC40, SPTY2D1, ZNF197, THUMPD3, CDC27, ZNF17, ZBTB35, CUL5, EXOC8, ZNF256, ZNF12, EDRF1, CCNT1, MTERF1,
ACBD3, ZNF616, CHM, ZZZ3, ZNF260, WRN, ZNF699, MTAP, TMEM161B, TASOR2, PHF20L1, ZNF790, THAP9, TAF2, ZNF184, MCPH1, MIER3, MOB1A, NOL10, TGS1, LCORL, ZNF354C, TTC21B, ARK2N, AASDHPPT,
ZMYM4, SKIC3, ZNF286A, NOC3L, SMARCAD1, ZNF41, IMPA1, ZBTB11, MIB1, ZDBF2, CAND1, TRIM23, LRRC58, ZDHHC20, USP38, UTP23, UBE3A, ZNF701, KIAA1586, SRFBP1, FKTN, PRKD3, RBAK, SLC30A9, ZNF626,
ZNF615, TOGARAM1, ORC3, ZKSCAN5, FNDC3A, ZNF543, SMAD5, USO1, RIC1, APPBP2, ZNF81, ZNF816, IFT70A, ZNF140, RXYLT1, DIS3, FBXO30, EDEM3, RPL7L1, HAUS6, TRMT5, ZNF417, IBTK, ZNF623, ZNF613,
RLIM, LTN1, LIN54, ZRANB1, EIF2S3, MAP9, DPY19L3, PRDM4, ZBTB24, HSPA14, EIF2AK3, ANKRD13C, GTPBP10, DPY19L4, SLC30A5, MTREX, SLC2A13, MED6, ZBTB1, GOLM2, TMEM260, C2orf69, SOCS4, ZNF486, RIMOC1,
ZNF597, ANKIB1, DCAF17, SPTLC1, WASHC4, ZNF773, SLC26A2, MTRF1L, PPAT, ZNF525, KLHL28, GPATCH2L, SSR1, ZNF146, STAM2, CTD-2331H12.8, ZBTB6, EAF1, ZNF136, MSANTD4, RBM12, ZNF280C, XPO4, PRPF18, FASTKD2,
ANKRD18EP, ZNF644, CSNK1A1, ZNF880, INTS2, SPAST, MPHOSPH9, USP46, RNF2, POLR2B, ZNF605, FBXO28, ZNF627, BICD1, PGGT1B, YME1L1, ITCH, ZNF776, ZFR, ZNF134, PTAR1, POLK, ZNF770, HCFC2, SOCS6,
ZNF555, RLIG1, ZNF529, ZNF549, AASDH, ZNF484, TOPORS, PSPC1, ZCCHC7, PHAX, HEATR1, GALNT4, ZBTB41, ERCC6L2, MAP4K5, FEM1C, SPIN4, KIF27, EFR3A, ATP6V1C1, EFL1, ZNF565, STAM, ASB7, DCAF13,
DNAH14, ZNF805, USP45, PRPF40A, G3BP1, SPOPL, CAMSAP2, PUS7L, RPS6KB1, TMED7, G2E3, WARS2, GTF3C4, PPM1D, RANBP6, ZNF708, TMTC3, ZMYM1, CYP2U1, YES1, ACAP2, MYNN, NVL, HAUS2, TRIM37,
ZNF567, SLC30A6, FAM149B1, GMPS, C3orf38, DNAJB14, DNAJC3, DUSP19, ZKSCAN7, GSTCD, CHIC1, ZNF420, MAPK6, SENP8, CCSAP, RAB3GAP2, ZBTB21, ATP10D, ZNF564, CARNMT1, NIFK, HDX, AMD1, KBTBD6, ZNF544,
VEZT, AP4E1, TMOD3, LMBRD2, TMED7-TICAM2, TBK1, MED21, THAP6, EIF2S1, RAB3GAP1, STX6, FBXO45, UTP20, RLF, EIF4B, NOP14, SMU1, ZNF780B, KPNA6, GALNT7, DZIP3, ATP11B, VPS37A, GCC2, MIA3,
MOSMO, FAM216A, GUF1, SMIM8, MINDY2, DNAJC16, UHRF2, UBE2Q2, DNAJC24, GRPEL2, SNAPC1, TMEM167A, STYX, USP47, KLHL9, ZNF148, ZNF639, ZNF841, MSH6, ZNF596, TRMT11, RNMT, UBE4A, ZFP90, SLC35A5

Transcription factor: ZNF614 (zinc finger protein 614)
